Organism: Homo sapiens
Source: Harmonizome dataset GeneSigDB Published Gene Signatures
Set type: PubMedID
Association: gene-PubMedID associations by PubMedID of publication reporting gene signature
Measurement: association by data aggregation

Genes (271):
CDK5R1, GPD2, FRS2, ARNT, DCX, PGGT1B, INO80D, PCNP, PCM1, CHD4, MED18, LPAR3, FGF12, ESCO1, ATP13A3, SLC39A14, RAB14, PTBP3, LPP, CAVIN1, OGFOD3, TNRC6A, PLEKHA5, MAP3K12, CAB39,
WDFY1, FNIP1, NFAT5, TGOLN2, RAB3B, ANP32A, GTSE1, SLFN13, XKR6, MDM4, SPEN, SPCS3, CANX, CCNE2, ERCC4, EPB41, ZNF660, ZDHHC17, ATL2, TM7SF3, YOD1, LMAN1, PTPRG, HYCC1, SDE2,
BLTP2, SLC2A3, NRIP1, ALMS1, PALLD, CDC42, NUP43, SGCB, SMC1A, CCDC18, FGD4, CSNK1G3, CCND2, UGCG, YTHDC1, DCUN1D2, FOLR1, SLFN5, ATP1B1, CUL3, NAV2, NUCKS1, PPP2R1B, ATP6V1C1, CLK4,
CRKL, ZFR, JAM2, SNAP23, GRM8, RBMS1, DPYSL4, MIER3, KCTD20, FZD10, ZNF117, FNDC3A, PKP4, SLC11A2, LSM14A, TAF15, CHD9, EZH2, KPNB1, KIF1A, XPO7, BFAR, MSI2, HNRNPU, UHMK1,
SMAD5, RASSF8, HNRNPA1L2, PRRC2C, SNX9, LRRC58, CLIC4, RUNX1T1, USP47, ZBED6, NEMP1, PHLDB2, TMEM178A, MDM2, NIPAL3, AHCTF1, SMAD2, KCNMB4, CDK2, CBX4, SMAD3, NES, FILIP1, PRSS23, RBAK,
ZNF440, DCBLD2, ZNF655, FAM171B, SCD, FBRSL1, TAS2R14, SPTBN1, ZNF470, TAOK1, UFM1, DLG5, FTX, JAM3, SNX13, JUN, GABPA, TMEM170A, N4BP2L2, GNG4, MTAP, SRPK1, VEPH1, TMEM168, NCOA2,
SUN1, LGR4, MCOLN3, BBX, MALAT1, IAH1, HERPUD2, VKORC1L1, MAX, ZNF618, SGK1, INCENP, SETD2, NUFIP1, LINC00467, CCDC13, SCG2, KATNBL1, FAM199X, BACH1, NECAP2, NKTR, GSTCD, SCAMP1, DBT,
DDX52, LPIN1, TRIM13, GNB1, CNOT4, CLIP1, C18orf54, IBA57, PPIA, ZDHHC21, FEM1B, SVIP, MIR21, ATP6V1A, EGFR, CACNA2D1, YKT6, CSMD2, ATRX, RBM4B, NFYA, STRAP, LIMS1, STON2, VAPB,
STK4, RTN1, MYO10, CLCN5, PTBP2, GLS, BCKDHB, RIMKLB, ACTR2, PANK3, CRLS1, ZNF638, UBE2W, TMOD3, NRK, RC3H2, BACE1, TASOR2, GNA13, CYB5R4, ASPM, TXNDC15, DNAJC3, EIF2S3, GCNT2,
FUS, CARNMT1, ITCH, LGALS8, PEG10, SOCS4, TFRC, CUX1, U2AF1, FCF1, CNPY3, TLE1, ATF2, LARS1, EFNB2, SKIC3, MOB1A, DSC2, SPOP, C1orf174, ARID2, DCAF16, SBK1, SLC39A9, PURG,
SF1, ZNF141, KLHDC10, POLH, ATXN7L3B, PPM1L, PAFAH1B1, NREP, HEATR1, HECTD1, SEPTIN7, FOXP1, STYX, ONECUT1, STMN3, TMEM33, DDX17, SRPRB, RTN3, FNBP1L, NBEA

Gene list: 17880687-TableS5
Study: PMID:17880687
Link: http://genesigdb.org/genesigdb/signaturedetail.jsp?signatureId=17880687-TableS5
